Organism: Homo sapiens
Source: miEAA, miRTarBase mature

microRNAs (14):
- hsa-miR-181a-5p
- hsa-miR-181b-5p
- hsa-miR-181c-5p
- hsa-miR-181d-5p
- hsa-miR-19a-3p
- hsa-miR-19b-3p
- hsa-miR-4262
- hsa-miR-4719
- hsa-miR-513b-5p
- hsa-miR-5190
- hsa-miR-551b-5p
- hsa-miR-6072
- hsa-miR-653-5p
- hsa-miR-6891-3p

microRNA set: RBM25
